TREQUINSIN
Homo sapiens, Probes & Drugs

Targets (23):
- ABCC4 (ATP binding cassette subfamily C member 4 (PEL blood group)): cellular pActivity 5.0
- ABCC5 (ATP binding cassette subfamily C member 5): cellular pActivity 4.52
- ALOX15 (arachidonate 15-lipoxygenase): biochemical pActivity 4.6
- BLM (BLM RecQ like helicase): biochemical pActivity 4.1
- CYP3A4 (cytochrome P450 family 3 subfamily A member 4): biochemical pActivity 4.8
- FFP: biochemical pActivity 4.2
- FTL (ferritin light chain): biochemical pActivity 4.47
- GMNN (geminin DNA replication inhibitor): biochemical pActivity 4.75
- HTT (huntingtin): biochemical pActivity 4.45
- KMT2A (lysine methyltransferase 2A): biochemical pActivity 5.5
- LEF: biochemical pActivity 5.0
- LMNA (lamin A/C): biochemical pActivity 4.8
- MAPK1 (mitogen-activated protein kinase 1): biochemical pActivity 5.15
- MAPT (microtubule associated protein tau): biochemical pActivity 4.9
- MEN1 (menin 1): biochemical pActivity 5.5
- NPSR1 (neuropeptide S receptor 1): biochemical pActivity 5.0
- PDE4A (phosphodiesterase 4A): biochemical pActivity 6.4
- PDE4B (phosphodiesterase 4B): biochemical pActivity 6.4
- PDE4C (phosphodiesterase 4C): biochemical pActivity 6.4
- PDE4D (phosphodiesterase 4D): biochemical pActivity 6.4
- PDE5A (phosphodiesterase 5A): biochemical pActivity 5.3
- PMP22 (peripheral myelin protein 22): biochemical pActivity 4.47
- TSHR (thyroid stimulating hormone receptor): biochemical pActivity 4.8
